GO term: nuclear origin of replication recognition complex
Species: Candida albicans SC5314
Database: Gene Ontology annotations
Description: A multisubunit complex that is located at the replication origins of a chromosome in the nucleus.
Identifier: GO:0005664
Synonyms: eukaryotic ORC; nuclear ORC
Parent terms: is a origin recognition complex; is a nuclear protein-containing complex; part of nuclear chromosome
Aspect: cellular component
Evidence codes: IBA biological aspect of ancestor

Genes annotated directly: part of, IBA (5):
ORC1, ORC4, ORC2, ORC3, ORC5
